Disease: Focal Facial Dermal Dysplasia 3
Species: Rattus norvegicus
Database: Rat Genome Database disease ontology annotations
Identifier: DOID:9003398
Synonyms: Bitemporal forceps marks syndrome; Facial Ectodermal Dysplasia; FFDD3; Focal Facial Dermal Dysplasia 3, Setleis Type; Focal facial dermal dysplasia type 2; Focal Facial Dermal Dysplasia, Type II
Parent terms: is a Focal Facial Dermal Dysplasia
Evidence codes: ISO sequence orthology

Genes annotated directly (1):
- Twist2 (twist family bHLH transcription factor 2): ISO from ClinVar; ISO from OMIM
